Organism: Homo sapiens
Source: Harmonizome dataset PID Pathways
Set type: pathway
Association: protein-pathway associations from curated pathways
Measurement: association by literature curation

Genes (44):
CDC42 CFL1 PARD6A EZR SLC9A3 ROCK1 MAP2K6 ACTA1 MYL2 MSN SRF LIMK2 VCL PTEN JUN PIP5K1A PKN1 F2RL2 PLD1 FOS MAP2K3 MAP2K4 SCAI PPP1R12A PRKCZ
LIMK1 MAPK8 PIP5K1C RDX ATF2 PIP5K1B MAPK12 CDKN1B CCN1 SLC9A1 RHOA TLN1 SH3GL2 DIAPH1 PLD2 ROCK2 MRTFA PKN2 ITGB1

Gene list: RhoA signaling pathway
Link: http://public.ndexbio.org/#/network/5c6b5f5c-6195-11e5-8ac5-06603eb7f303
